# nicotinate-nucleotide adenylyltransferase activity

Organism: Candidozyma auris
Source: Gene Ontology annotations
Aspect: molecular function
Evidence codes: IEA electronic annotation

Catalysis of the reaction: nicotinate beta-D-ribonucleotide + ATP + H+ = deamido-NAD+ + diphosphate.

Genes annotated directly (1):
- B9J08_005319: enables, IEA

Identifier: GO:0004515
Synonyms: ATP:nicotinate-nucleotide adenylyltransferase activity
Parent terms: is a adenylyltransferase activity
